Gene list: Regulation of mitotic cell cycle
Species: Homo sapiens
Database: Harmonizome dataset Reactome Pathways 2024
Description: Any process that modulates the rate or extent of progress through the mitotic cell cycle. (Gene Ontology, GO_0007346)
Link: https://reactome.org/PathwayBrowser/#/R-HSA-453276
Set type: pathway
Association: protein-pathway associations from curated pathways
Measurement: association by literature curation

Genes (75):
- ADRM1 (ADRM1 26S proteasome ubiquitin receptor)
- ANAPC1 (anaphase promoting complex subunit 1)
- ANAPC10 (anaphase promoting complex subunit 10)
- ANAPC11 (anaphase promoting complex subunit 11)
- ANAPC15 (anaphase promoting complex subunit 15)
- ANAPC16 (anaphase promoting complex subunit 16)
- ANAPC2 (anaphase promoting complex subunit 2)
- ANAPC4 (anaphase promoting complex subunit 4)
- ANAPC5 (anaphase promoting complex subunit 5)
- ANAPC7 (anaphase promoting complex subunit 7)
- AURKA (aurora kinase A)
- AURKB (aurora kinase B)
- BTRC (beta-transducin repeat containing E3 ubiquitin protein ligase)
- BUB1B (BUB1 mitotic checkpoint serine/threonine kinase B)
- BUB3 (BUB3 mitotic checkpoint protein)
- CCNA1 (cyclin A1)
- CCNA2 (cyclin A2)
- CCNB1 (cyclin B1)
- CDC14A (cell division cycle 14A)
- CDC16 (cell division cycle 16)
- CDC20 (cell division cycle 20)
- CDC23 (cell division cycle 23)
- CDC26 (cell division cycle 26)
- CDC27 (cell division cycle 27)
- CDK1 (cyclin dependent kinase 1)
- CDK2 (cyclin dependent kinase 2)
- CUL1 (cullin 1)
- FBXO5 (F-box protein 5)
- FZR1 (fizzy and cell division cycle 20 related 1)
- MAD2L1 (mitotic arrest deficient 2 like 1)
- NEK2 (NIMA related kinase 2)
- PLK1 (polo like kinase 1)
- PSMA1 (proteasome 20S subunit alpha 1)
- PSMA2 (proteasome 20S subunit alpha 2)
- PSMA3 (proteasome 20S subunit alpha 3)
- PSMA4 (proteasome 20S subunit alpha 4)
- PSMA5 (proteasome 20S subunit alpha 5)
- PSMA6 (proteasome 20S subunit alpha 6)
- PSMA7 (proteasome 20S subunit alpha 7)
- PSMB1 (proteasome 20S subunit beta 1)
- PSMB2 (proteasome 20S subunit beta 2)
- PSMB3 (proteasome 20S subunit beta 3)
- PSMB4 (proteasome 20S subunit beta 4)
- PSMB5 (proteasome 20S subunit beta 5)
- PSMB6 (proteasome 20S subunit beta 6)
- PSMB7 (proteasome 20S subunit beta 7)
- PSMC1 (proteasome 26S subunit, ATPase 1)
- PSMC2 (proteasome 26S subunit, ATPase 2)
- PSMC3 (proteasome 26S subunit, ATPase 3)
- PSMC4 (proteasome 26S subunit, ATPase 4)
- PSMC5 (proteasome 26S subunit, ATPase 5)
- PSMC6 (proteasome 26S subunit, ATPase 6)
- PSMD1 (proteasome 26S subunit, non-ATPase 1)
- PSMD11 (proteasome 26S subunit, non-ATPase 11)
- PSMD12 (proteasome 26S subunit, non-ATPase 12)
- PSMD13 (proteasome 26S subunit, non-ATPase 13)
- PSMD14 (proteasome 26S subunit, non-ATPase 14)
- PSMD2 (proteasome 26S subunit ubiquitin receptor, non-ATPase 2)
- PSMD3 (proteasome 26S subunit, non-ATPase 3)
- PSMD6 (proteasome 26S subunit, non-ATPase 6)
- PSMD7 (proteasome 26S subunit, non-ATPase 7)
- PSMD8 (proteasome 26S subunit, non-ATPase 8)
- PTTG1 (PTTG1 regulator of sister chromatid separation, securin)
- RB1 (RB transcriptional corepressor 1)
- RPS27A (ribosomal protein S27a)
- SEM1 (SEM1 26S proteasome subunit)
- SKP1 (S-phase kinase associated protein 1)
- SKP2 (S-phase kinase associated protein 2)
- UBA52 (ubiquitin A-52 residue ribosomal protein fusion product 1)
- UBB (ubiquitin B)
- UBC (ubiquitin C)
- UBE2C (ubiquitin conjugating enzyme E2 C)
- UBE2D1 (ubiquitin conjugating enzyme E2 D1)
- UBE2E1 (ubiquitin conjugating enzyme E2 E1)
- UBE2S (ubiquitin conjugating enzyme E2 S)
